PMC7053056 F1
Homo sapiens, Enrichr library PFOCR Pathways 2023

Study: PMC7053056
Set type: genes read from a pathway figure of a published paper
Resource: https://pfocr.wikipathways.org/

Genes (28):
AADAT, ACMSD, AFMID, ART1, ART3, ART4, ART5, ID2, KYNU, NADK, NAMPT, NAPRT, NMNAT1, NMNAT2, NMNAT3, NMRK1, NMRK2, PARG, QPRT, SARM1, SIRT1, SIRT2, SIRT3, SIRT4, SIRT5,
SIRT6, SIRT7, TDO2
